Drugs and their targets in the Therapeutic Target Database (DSigDB)
Organism: Homo sapiens

BARETTIN: inhibitor of HTR2A, HTR2C, HTR4
CHEMBL207566: inhibitor of HTR2A, HTR2C, KCNH2
Volinanserin: antagonist of HTR2A; inhibitor of HTR2A, HTR2C, KCNH2
tryptamine: inhibitor of HTR2A, MAOA, MAOB
triflupromazine: antagonist of HTR2B; drug s of HTR2B
CHEMBL199775: inhibitor of HTR2B
6-Fluoromelatonin: inhibitor of HTR2B
fendiline: inhibitor of HTR2B
minaprine: antagonist of HTR2B; drug s of HTR2B
RS-127445: antagonist of HTR2B
Adrenoglomerulotropin: inhibitor of HTR2B
SB 206553: antagonist of HTR2B; inhibitor of HTR2B
(5-methoxy-1H-indol-3-yl)methanamine: inhibitor of HTR2B
PRX-08066: antagonist of HTR2B; drug s of HTR2B
CHEMBL261489: inhibitor of HTR2B, HTR2C
CHEMBL194588: inhibitor of HTR2B, HTR2C
CHEMBL197653: inhibitor of HTR2B, HTR2C
CHEMBL198617: inhibitor of HTR2B, HTR2C
CHEMBL201132: inhibitor of HTR2B, HTR2C
5-Methoxy-alpha-methyltryptamine: inhibitor of HTR2B, HTR2C
CHEMBL370221: inhibitor of HTR2B, HTR2C
CHEMBL198124: inhibitor of HTR2B, HTR2C
CHEMBL197646: inhibitor of HTR2B, HTR2C
BRN 0160817: inhibitor of HTR2B, HTR2C
CHEMBL437314: inhibitor of HTR2B, HTR2C
CHEMBL261490: inhibitor of HTR2B, HTR2C
CHEMBL373245: inhibitor of HTR2B, HTR2C
CHEMBL364061: inhibitor of HTR2B, HTR2C
CHEMBL194202: inhibitor of HTR2B, HTR2C
3-(2-aminopropyl)-1H-indol-5-ol: inhibitor of HTR2B, HTR2C
CHEMBL197664: inhibitor of HTR2B, HTR2C
CHEMBL262862: inhibitor of HTR2B, HTR2C
CHEMBL200104: inhibitor of HTR2B, HTR2C
CHEMBL199385: inhibitor of HTR2B, HTR2C
CHEMBL96883: inhibitor of HTR2C
CHEMBL38911: inhibitor of HTR2C
CHEMBL609595: inhibitor of HTR2C
RS-102221: inhibitor of HTR2C
CHEMBL276673: inhibitor of HTR2C
106261-27-2: inhibitor of HTR2C
